TG(20:1(11Z)/15:0/20:1(11Z))
Homo sapiens, Harmonizome dataset HMDB Metabolites of Enzymes

Link: http://www.hmdb.ca/metabolites/HMDB50319
Set type: metabolite
Association: protein-metabolite associations by manual literature curation
Measurement: association by literature curation

Genes (34):
- LIPF (lipase F, gastric type)
- APOE (apolipoprotein E)
- APOC3 (apolipoprotein C3)
- DGAT1 (diacylglycerol O-acyltransferase 1)
- CD36 (CD36 molecule (CD36 blood group))
- CPT2 (carnitine palmitoyltransferase 2)
- APOA1 (apolipoprotein A1)
- PNPLA4 (patatin like domain 4, phospholipase and triacylglycerol lipase)
- PNLIP (pancreatic lipase)
- PNLIPRP2 (pancreatic lipase related protein 2 (gene/pseudogene))
- APOB (apolipoprotein B)
- PNLIPRP1 (pancreatic lipase related protein 1)
- LIPA (lipase A, lysosomal acid type)
- CETP (cholesteryl ester transfer protein)
- MGLL (monoglyceride lipase)
- SLC27A1 (solute carrier family 27 member 1)
- DGAT2 (diacylglycerol O-acyltransferase 2)
- MOGAT1 (monoacylglycerol O-acyltransferase 1)
- APOA5 (apolipoprotein A5)
- CPT1A (carnitine palmitoyltransferase 1A)
- MTTP (microsomal triglyceride transfer protein)
- LIPC (lipase C, hepatic type)
- LIPG (lipase G, endothelial type)
- MOGAT3 (monoacylglycerol O-acyltransferase 3)
- MOGAT2 (monoacylglycerol O-acyltransferase 2)
- APOA4 (apolipoprotein A4)
- P4HB (prolyl 4-hydroxylase subunit beta)
- LPL (lipoprotein lipase)
- CEL (carboxyl ester lipase)
- PLB1 (phospholipase B1)
- PNPLA3 (patatin like domain 3, 1-acylglycerol-3-phosphate O-acyltransferase)
- CES1 (carboxylesterase 1)
- CPT1B (carnitine palmitoyltransferase 1B)
- LIPE (lipase E, hormone sensitive type)
